regulation of Wnt signaling pathway (GO:0030111)
Caenorhabditis elegans, WormEnrichr library GO Biological Process GeneRIF

Set type: genes linked to the term through PubMed papers that mention both

Genes (43):
vang-1, cdk-2, mig-5, dpy-22, plr-1, egl-5, cye-1, lin-44, elt-6, lin-22, lin-39, wrm-1, egl-18, lin-17, plp-1, lin-18, mom-2, lin-2, daf-18, rnt-1, mom-5, lin-1, lin-31, pak-1, let-19,
end-1, egl-20, cwn-1, cam-1, mig-14, cwn-2, apr-1, mab-5, pop-1, vab-3, dsh-2, bar-1, frk-1, sys-1, par-5, glp-1, pry-1, rig-3
